# cyclin D1-CDK4 complex

Organism: Caenorhabditis elegans
Source: Gene Ontology annotations
Aspect: cellular component
Evidence codes: IPI physical interaction

A protein complex consisting of cyclin D1 and cyclin-dependent kinase 4 (CDK4). Cyclins are characterized by periodicity in protein abundance throughout the cell cycle. Cyclin-dependent kinases represent a family of serine/threonine protein kinases that become active upon binding to a cyclin regulatory partner.

Genes annotated directly (2):
- cdk-4 (Cyclin-dependent kinase 4 homolog): part of, IPI PMID:10518501
- cyd-1 (G1/S-specific cyclin-D): part of, IPI PMID:10518501

Identifier: GO:0097128
Parent terms: is a cyclin-dependent protein kinase holoenzyme complex
